Organism: Homo sapiens
Source: miEAA, miRTarBase mature

microRNAs (48):
hsa-miR-3667-3p, hsa-miR-4291, hsa-miR-4477a, hsa-miR-4719, hsa-miR-218-5p, hsa-miR-513a-3p, hsa-miR-4722-3p, hsa-miR-7157-5p, hsa-miR-4762-5p, hsa-miR-7977, hsa-miR-30b-3p, hsa-miR-4297, hsa-miR-3689a-3p, hsa-miR-6800-3p, hsa-miR-7974, hsa-miR-548as-3p, hsa-miR-5581-5p, hsa-miR-6788-5p, hsa-miR-4300, hsa-miR-887-5p, hsa-miR-3977, hsa-miR-30c-1-3p, hsa-miR-1306-5p, hsa-miR-513c-3p, hsa-miR-920,
hsa-miR-3074-5p, hsa-miR-6090, hsa-miR-6885-3p, hsa-miR-30c-2-3p, hsa-miR-3149, hsa-miR-6747-3p, hsa-miR-4282, hsa-miR-6780a-5p, hsa-miR-4310, hsa-miR-6827-5p, hsa-miR-6727-3p, hsa-miR-3606-3p, hsa-miR-6726-5p, hsa-miR-5591-5p, hsa-miR-3689c, hsa-miR-8485, hsa-miR-496, hsa-miR-1273h-5p, hsa-miR-3613-3p, hsa-miR-6868-3p, hsa-miR-3689b-3p, hsa-miR-513b-5p, hsa-miR-6779-5p

microRNA set: MBOAT2
